# Hematopoietic stem cell, Bone marrow (part 2 of 2)

Organism: Mus musculus
Source: CellMarker 2.0
Tissue: Bone marrow
Condition: normal

Marker genes, continued:
- Krt8 (keratin 8): reported as Krt2-8; single-cell sequencing (PMID 27225119)
- Large1: reported as Large; single-cell sequencing (PMID 27225119)
- Lhcgr: single-cell sequencing (PMID 27225119)
- Lima1: single-cell sequencing (PMID 27225119)
- Lin: company (PMID ); single-cell sequencing (PMID 28584094, 28790449)
- Lmbr1 (limb region 1): single-cell sequencing (PMID 27225119)
- Lmo2: experiment (PMID 31921559)
- Lratd2: reported as Fam84b; single-cell sequencing (PMID 27225119)
- Lrch2: single-cell sequencing (PMID 27225119)
- Ltbp3: single-cell sequencing (PMID 27225119)
- Lurap1: single-cell sequencing (PMID 27225119)
- Ly6a: reported as Sca-1; company (PMID ); experiment (PMID 27009448, 27984734); single-cell sequencing (PMID 27365425, 28479188, 28584094, 28790449)
- Ly76: experiment (PMID 27984734)
- Lyplal1: single-cell sequencing (PMID 27225119)
- Lysmd2 (LysM, putative peptidoglycan-binding, domain containing 2): single-cell sequencing (PMID 27225119)
- Maf: single-cell sequencing (PMID 27225119)
- Maged1: single-cell sequencing (PMID 27225119)
- Maged2: single-cell sequencing (PMID 27225119)
- Magee1: single-cell sequencing (PMID 27225119)
- Mageh1 (MAGE family member H1): single-cell sequencing (PMID 27225119)
- Magi1: single-cell sequencing (PMID 27225119)
- Magi2: single-cell sequencing (PMID 27225119)
- Mamdc2: single-cell sequencing (PMID 27225119)
- Map7d3: single-cell sequencing (PMID 27225119)
- Map9: single-cell sequencing (PMID 27225119)
- Mapk12: single-cell sequencing (PMID 27225119)
- Mapk14: single-cell sequencing (PMID 27225119)
- Mapre3: single-cell sequencing (PMID 27225119)
- Mboat2: single-cell sequencing (PMID 27225119)
- Mdfi: single-cell sequencing (PMID 27225119)
- Mecom: reported as Evi1; single-cell sequencing (PMID 27225119)
- Med12l: single-cell sequencing (PMID 27225119)
- Med14: reported as Crsp2; single-cell sequencing (PMID 27225119)
- Meg3: single-cell sequencing (PMID 27225119)
- Meis1: experiment (PMID 32470390); single-cell sequencing (PMID 27225119)
- Mettl27: single-cell sequencing (PMID 27225119)
- Mfap2: single-cell sequencing (PMID 27225119)
- Mfng: single-cell sequencing (PMID 27225119)
- Mgst1: single-cell sequencing (PMID 27225119)
- Mgst2 (microsomal glutathione S-transferase 2): single-cell sequencing (PMID 27225119)
- Mill2 (MHC I like leukocyte 2): single-cell sequencing (PMID 27225119)
- Mks1: single-cell sequencing (PMID 27225119)
- Mllt3: single-cell sequencing (PMID 27225119)
- Mmp2: single-cell sequencing (PMID 27225119)
- Mmp28: single-cell sequencing (PMID 27225119)
- Mmrn1: single-cell sequencing (PMID 27225119)
- Mn1: single-cell sequencing (PMID 27225119)
- Morc4: single-cell sequencing (PMID 27225119)
- Morn4: single-cell sequencing (PMID 27225119)
- Mpdz: single-cell sequencing (PMID 27225119)
- Mpl (Mpl proto-oncogene, thrombopoietin receptor): experiment (PMID 32470390, 33357430); single-cell sequencing (PMID 27225119)
- Mpp3: reported as Dlgh3; single-cell sequencing (PMID 27225119)
- Mpp7: single-cell sequencing (PMID 27225119)
- Mpzl1: single-cell sequencing (PMID 27225119)
- Msi2: single-cell sequencing (PMID 27225119)
- Msrb3: single-cell sequencing (PMID 27225119)
- Mtf2: single-cell sequencing (PMID 27225119)
- Mycn: single-cell sequencing (PMID 27225119)
- Myct1: single-cell sequencing (PMID 27225119)
- Myl10: experiment (PMID 31921559)
- Mylk: single-cell sequencing (PMID 27225119)
- Myo10: single-cell sequencing (PMID 27225119)
- Myo5c: single-cell sequencing (PMID 27225119)
- Myof: single-cell sequencing (PMID 27225119)
- Nabp1: single-cell sequencing (PMID 27225119)
- Naip5: single-cell sequencing (PMID 27225119)
- Nap1l3: single-cell sequencing (PMID 27225119)
- Naprt: single-cell sequencing (PMID 27225119)
- Nav2: single-cell sequencing (PMID 27225119)
- Nbea: single-cell sequencing (PMID 27225119)
- Nbeal2: single-cell sequencing (PMID 27225119)
- Ncam2: single-cell sequencing (PMID 27225119)
- Ndn: single-cell sequencing (PMID 27225119)
- Ndrg2 (N-myc downstream regulated gene 2): single-cell sequencing (PMID 27225119)
- Ndrg4 (N-myc downstream regulated gene 4): single-cell sequencing (PMID 27225119)
- Neb: single-cell sequencing (PMID 27225119)
- Nectin4: reported as Pvrl4; single-cell sequencing (PMID 27225119)
- Neil2 (nei like 2 (E. coli)): single-cell sequencing (PMID 27225119)
- Neo1: single-cell sequencing (PMID 27225119)
- Neto2: single-cell sequencing (PMID 27225119)
- Neu1: single-cell sequencing (PMID 27225119)
- Nfat5: single-cell sequencing (PMID 27225119)
- Nherf2: single-cell sequencing (PMID 27225119)
- Nhsl3: single-cell sequencing (PMID 27225119)
- Nicn1: single-cell sequencing (PMID 27225119)
- Nipsnap2: single-cell sequencing (PMID 27225119)
- Nkx2-3: single-cell sequencing (PMID 27225119)
- Nlrc5: single-cell sequencing (PMID 27225119)
- Nova1 (NOVA alternative splicing regulator 1): single-cell sequencing (PMID 27225119)
- Npas2: single-cell sequencing (PMID 27225119)
- Nphp1: single-cell sequencing (PMID 27225119)
- Npr2: single-cell sequencing (PMID 27225119)
- Nr4a2 (nuclear receptor subfamily 4, group A, member 2): single-cell sequencing (PMID 27225119)
- Nrk: single-cell sequencing (PMID 27225119)
- Nrxn1: single-cell sequencing (PMID 27225119)
- Nsun7: single-cell sequencing (PMID 27225119)
- Ntf5: single-cell sequencing (PMID 27225119)
- Nudt11: single-cell sequencing (PMID 27225119)
- Obscn: single-cell sequencing (PMID 27225119)
- Obsl1: single-cell sequencing (PMID 27225119)
- Ociad2: single-cell sequencing (PMID 27225119)
- Ocln: single-cell sequencing (PMID 27225119)
- Ocrl: single-cell sequencing (PMID 27225119)
- Or51m1: single-cell sequencing (PMID 27225119)
- Osbpl1a: single-cell sequencing (PMID 27225119)
- Osgin1: single-cell sequencing (PMID 27225119)
- P2rx1: single-cell sequencing (PMID 27225119)
- P2ry14 (purinergic receptor P2Y, G-protein coupled, 14): single-cell sequencing (PMID 27225119)
- P3h3: single-cell sequencing (PMID 27225119)
- Pabpc4l: single-cell sequencing (PMID 27225119)
- Panx2: single-cell sequencing (PMID 27225119)
- Pard3b: reported as Als2cr19; single-cell sequencing (PMID 27225119)
- Patj: reported as Inadl; single-cell sequencing (PMID 27225119)
- Pbld1: single-cell sequencing (PMID 27225119)
- Pbx1: single-cell sequencing (PMID 27225119)
- Pbx3: single-cell sequencing (PMID 27225119)
- Pcbd1: single-cell sequencing (PMID 27225119)
- Pcdh10: single-cell sequencing (PMID 27225119)
- Pcdhb16: single-cell sequencing (PMID 27225119)
- Pcdhb17: single-cell sequencing (PMID 27225119)
- Pcdhga12: single-cell sequencing (PMID 27225119)
- Pcgf5 (polycomb group ring finger 5): single-cell sequencing (PMID 27225119)
- Pde1b: single-cell sequencing (PMID 27225119)
- Pde6h: single-cell sequencing (PMID 27225119)
- Pde8a: single-cell sequencing (PMID 27225119)
- Pdgfc: single-cell sequencing (PMID 27225119)
- Pdgfd (platelet-derived growth factor, D polypeptide): single-cell sequencing (PMID 27225119)
- Pdk4: single-cell sequencing (PMID 27225119)
- Pdzk1ip1: single-cell sequencing (PMID 27225119)
- Peg12: single-cell sequencing (PMID 27225119)
- Peg3: single-cell sequencing (PMID 27225119)
- Per3: single-cell sequencing (PMID 27225119)
- Pex13: single-cell sequencing (PMID 27225119)
- Pgr: single-cell sequencing (PMID 27225119)
- Phlda2: single-cell sequencing (PMID 27225119)
- Phldb1: single-cell sequencing (PMID 27225119)
- Phldb2: single-cell sequencing (PMID 27225119)
- Pign: single-cell sequencing (PMID 27225119)
- Pik3ip1: single-cell sequencing (PMID 27225119)
- Pisd-ps2 (phosphatidylserine decarboxylase, pseudogene 2): single-cell sequencing (PMID 27225119)
- Pitx2: single-cell sequencing (PMID 27225119)
- Pkia: single-cell sequencing (PMID 27225119)
- Pkn1: single-cell sequencing (PMID 27225119)
- Pkp2: single-cell sequencing (PMID 27225119)
- Pla2g7: single-cell sequencing (PMID 27225119)
- Plag1: single-cell sequencing (PMID 27225119)
- Plcb4: single-cell sequencing (PMID 27225119)
- Plekhg1: single-cell sequencing (PMID 27225119)
- Plekhg6: single-cell sequencing (PMID 27225119)
- Plp1: single-cell sequencing (PMID 27225119)
- Plscr4: single-cell sequencing (PMID 27225119)
- Plxdc2: single-cell sequencing (PMID 27225119)
- Pmepa1: reported as Tmepai; single-cell sequencing (PMID 27225119)
- Pnck: single-cell sequencing (PMID 27225119)
- Polb: single-cell sequencing (PMID 27225119)
- Pomc: reported as Pomc1; single-cell sequencing (PMID 27225119)
- Pon1: single-cell sequencing (PMID 27225119)
- Pon3: single-cell sequencing (PMID 27225119)
- Pou2f2: single-cell sequencing (PMID 27225119)
- Ppic (peptidylprolyl isomerase C): single-cell sequencing (PMID 27225119)
- Ppp1r11: single-cell sequencing (PMID 27225119)
- Ppp1r16b (protein phosphatase 1, regulatory subunit 16B): single-cell sequencing (PMID 27225119)
- Ppp1r9a: single-cell sequencing (PMID 27225119)
- Ppp2r3a: single-cell sequencing (PMID 27225119)
- Ppp4r1l-ps: reported as C030010B13Rik; single-cell sequencing (PMID 27225119)
- Prdm16: single-cell sequencing (PMID 27225119)
- Prdm5: single-cell sequencing (PMID 27225119)
- Prex2: single-cell sequencing (PMID 27225119)
- Prkaa2: single-cell sequencing (PMID 27225119)
- Prkag2: single-cell sequencing (PMID 27225119)
- Prkd2: reported as PKD2; single-cell sequencing (PMID 27225119)
- Prkg1: single-cell sequencing (PMID 27225119)
- Prnp (prion protein): single-cell sequencing (PMID 27225119)
- Procr: experiment (PMID 32109377); single-cell sequencing (PMID 28584094)
- Prom1: reported as CD133; experiment (PMID 32791884)
- Prr15: single-cell sequencing (PMID 27225119)
- Prrg4: single-cell sequencing (PMID 27225119)
- Prss41: single-cell sequencing (PMID 27225119)
- Prtn3: experiment (PMID 31921559)
- Prxl2a (peroxiredoxin like 2A): reported as Fam213a; single-cell sequencing (PMID 27225119)
- Psma8: single-cell sequencing (PMID 27225119)
- Ptges (prostaglandin E synthase): single-cell sequencing (PMID 27225119)
- Ptgs1: single-cell sequencing (PMID 27225119)
- Ptov1: single-cell sequencing (PMID 27225119)
- Ptpn21: single-cell sequencing (PMID 27225119)
- Ptprc: single-cell sequencing (PMID 28584094)
- Pvr: single-cell sequencing (PMID 27225119)
- Pwwp3b: reported as Mum1l1; single-cell sequencing (PMID 27225119)
- Pygm: single-cell sequencing (PMID 27225119)
- Rab20: single-cell sequencing (PMID 27225119)
- Rab27b (RAB27B, member RAS oncogene family): single-cell sequencing (PMID 27225119)
- Rab38: single-cell sequencing (PMID 27225119)
- Rab5if: reported as 1110008F13Rik; single-cell sequencing (PMID 27225119)
- Rai14: single-cell sequencing (PMID 27225119)
- Rai2: single-cell sequencing (PMID 27225119)
- Ranbp2: single-cell sequencing (PMID 27225119)
- Rarb: single-cell sequencing (PMID 27225119)
- Rbbp6: single-cell sequencing (PMID 27225119)
- Rbbp9: single-cell sequencing (PMID 27225119)
- Rbfox2: single-cell sequencing (PMID 27225119)
- Rbm11: single-cell sequencing (PMID 27225119)
- Rbp1: single-cell sequencing (PMID 27225119)
- Rbpms: single-cell sequencing (PMID 27225119)
- Rc3h2: single-cell sequencing (PMID 27225119)
- Rec8: reported as Rec8L1; single-cell sequencing (PMID 27225119)
- Rex2 (reduced expression 2): single-cell sequencing (PMID 27225119)
- Rfxank (regulatory factor X-associated ankyrin-containing protein): single-cell sequencing (PMID 27225119)
- Rgl1: single-cell sequencing (PMID 27225119)
- Rhbdd2: single-cell sequencing (PMID 27225119)
- Rhbdf1: single-cell sequencing (PMID 27225119)
- Rhbdf2 (rhomboid 5 homolog 2): single-cell sequencing (PMID 27225119)
- Rhobtb1: single-cell sequencing (PMID 27225119)
- Rhobtb3: single-cell sequencing (PMID 27225119)
- Rhoj: single-cell sequencing (PMID 27225119)
- Rian: single-cell sequencing (PMID 27225119)
- Rilp (Rab interacting lysosomal protein): single-cell sequencing (PMID 27225119)
- Rint1 (RAD50 interactor 1): single-cell sequencing (PMID 27225119)
- Ripk4 (receptor-interacting serine-threonine kinase 4): single-cell sequencing (PMID 27225119)
- Ripply3: reported as Dscr6; single-cell sequencing (PMID 27225119)
- Rnf180: single-cell sequencing (PMID 27225119)
- Ro60: single-cell sequencing (PMID 27225119)
- Robo4: single-cell sequencing (PMID 27225119)
- Rora: single-cell sequencing (PMID 27225119)
- Rpp30 (ribonuclease P/MRP 30 subunit): single-cell sequencing (PMID 27225119)
- Rps6ka6: single-cell sequencing (PMID 27225119)
- Rufy2: single-cell sequencing (PMID 27225119)
- Runx1t1: single-cell sequencing (PMID 27225119)
- Rusc2: single-cell sequencing (PMID 27225119)
- Rwdd3: single-cell sequencing (PMID 27225119)
- Ryk: single-cell sequencing (PMID 27225119)
- Ryr3: single-cell sequencing (PMID 27225119)
- Sack1h: single-cell sequencing (PMID 27225119)
- Samd12 (sterile alpha motif domain containing 12): single-cell sequencing (PMID 27225119)
- Samhd1: single-cell sequencing (PMID 27225119)
- Sat1: single-cell sequencing (PMID 27225119)
- Satb1: single-cell sequencing (PMID 27225119)
- Scarf1: single-cell sequencing (PMID 27225119)
- Scmh1: single-cell sequencing (PMID 27225119)
- Scml2: single-cell sequencing (PMID 27225119)
- Sdc2: single-cell sequencing (PMID 27225119)
- Sdc4: single-cell sequencing (PMID 27225119)
- Selenom: reported as Selm; single-cell sequencing (PMID 27225119)
- Sema4b: single-cell sequencing (PMID 27225119)
- Sema6d: single-cell sequencing (PMID 27225119)
- Serpinb8: single-cell sequencing (PMID 27225119)
- Serpinf1: single-cell sequencing (PMID 27225119)
- Setbp1: single-cell sequencing (PMID 27225119)
- Sfrp1: single-cell sequencing (PMID 27225119)
- Sfxn4: single-cell sequencing (PMID 27225119)
- Sgce: single-cell sequencing (PMID 27225119)
- Sgms1: single-cell sequencing (PMID 27225119)
- Sgsm1 (small G protein signaling modulator 1): single-cell sequencing (PMID 27225119)
- Sh3gl3: single-cell sequencing (PMID 27225119)
- Sh3rf3: single-cell sequencing (PMID 27225119)
- Shank3: single-cell sequencing (PMID 27225119)
- Shd: single-cell sequencing (PMID 27225119)
- Shroom3: reported as Shrm; single-cell sequencing (PMID 27225119)
- Shroom4: single-cell sequencing (PMID 27225119)
- Siah2: single-cell sequencing (PMID 27225119)
- Sirt3: single-cell sequencing (PMID 27225119)
- Slamf1: reported as CD150; company (PMID ); experiment (PMID 27009448, 32286228, 33357430, 33754628, 34767029); review (PMID 34363017); single-cell sequencing (PMID 27225119, 28584094, 28790449)
- Slc16a12: single-cell sequencing (PMID 27225119)
- Slc16a9: single-cell sequencing (PMID 27225119)
- Slc17a8: single-cell sequencing (PMID 27225119)
- Slc18a2: single-cell sequencing (PMID 27225119)
- Slc19a3: single-cell sequencing (PMID 27225119)
- Slc22a3: single-cell sequencing (PMID 27225119)
- Slc23a2: single-cell sequencing (PMID 27225119)
- Slc24a5: single-cell sequencing (PMID 27225119)
- Slc25a27: single-cell sequencing (PMID 27225119)
- Slc25a36: single-cell sequencing (PMID 27225119)
- Slc2a10: single-cell sequencing (PMID 27225119)
- Slc35d1: single-cell sequencing (PMID 27225119)
- Slc39a13: single-cell sequencing (PMID 27225119)
- Slc66a3: single-cell sequencing (PMID 27225119)
- Slc6a15: single-cell sequencing (PMID 27225119)
- Smad1: single-cell sequencing (PMID 27225119)
- Smarca1: single-cell sequencing (PMID 27225119)
- Smim48: single-cell sequencing (PMID 27225119)
- Snap23 (synaptosomal-associated protein 23): single-cell sequencing (PMID 27225119)
- Snn: single-cell sequencing (PMID 27225119)
- Snord14a: single-cell sequencing (PMID 27225119)
- Snrpn (small nuclear ribonucleoprotein N): single-cell sequencing (PMID 27225119)
- Sntg2: single-cell sequencing (PMID 27225119)
- Socs2 (suppressor of cytokine signaling 2): single-cell sequencing (PMID 27225119)
- Sorbs2: single-cell sequencing (PMID 27225119)
- Sox5: single-cell sequencing (PMID 27225119)
- Sox9 (SRY (sex determining region Y)-box 9): single-cell sequencing (PMID 27225119)
- Speg: single-cell sequencing (PMID 27225119)
- Spin4: single-cell sequencing (PMID 27225119)
- Spo11: single-cell sequencing (PMID 27225119)
- Spred1 (sprouty protein with EVH-1 domain 1, related sequence): single-cell sequencing (PMID 27225119)
- Sqor: reported as Sqrdl; single-cell sequencing (PMID 27225119)
- Src: single-cell sequencing (PMID 27225119)
- Srek1: single-cell sequencing (PMID 27225119)
- St3gal6: single-cell sequencing (PMID 27225119)
- St7: single-cell sequencing (PMID 27225119)
- Stard6 (StAR related lipid transfer domain containing 6): single-cell sequencing (PMID 27225119)
- Stau2: single-cell sequencing (PMID 27225119)
- Stox2: single-cell sequencing (PMID 27225119)
- Stx1a: single-cell sequencing (PMID 27225119)
- Stxbp4: single-cell sequencing (PMID 27225119)
- Sult1a1: single-cell sequencing (PMID 27225119)
- Sytl4: single-cell sequencing (PMID 27225119)
- Sytl5: single-cell sequencing (PMID 27225119)
- Tac1 (tachykinin 1): single-cell sequencing (PMID 27225119)
- Tbc1d8: single-cell sequencing (PMID 27225119)
- Tbr1: single-cell sequencing (PMID 27225119)
- Tbxas1: single-cell sequencing (PMID 27225119)
- Tc2n: reported as Mtac2d1; single-cell sequencing (PMID 27225119)
- Tceal1 (transcription elongation factor A (SII)-like 1): single-cell sequencing (PMID 27225119)
- Tcf12: single-cell sequencing (PMID 27225119)
- Tcf3: single-cell sequencing (PMID 27225119)
- Tcf7l2: single-cell sequencing (PMID 27225119)
- Tead2: single-cell sequencing (PMID 27225119)
- Tead3: single-cell sequencing (PMID 27225119)
- Tek: single-cell sequencing (PMID 27225119)
- Tert: single-cell sequencing (PMID 27225119)
- Tfdp2: single-cell sequencing (PMID 27225119)
- Tfpi: single-cell sequencing (PMID 27225119)
- Tgfa (transforming growth factor alpha): single-cell sequencing (PMID 27225119)
- Tgm2: single-cell sequencing (PMID 27225119)
- Thsd1 (thrombospondin, type I, domain 1): single-cell sequencing (PMID 27225119)
- Tie1: single-cell sequencing (PMID 27225119)
- Timp3: single-cell sequencing (PMID 27225119)
- Tle1 (transducin-like enhancer of split 1): single-cell sequencing (PMID 27225119)
- Tle2: single-cell sequencing (PMID 27225119)
- Tle6: single-cell sequencing (PMID 27225119)
- Tm4sf1: single-cell sequencing (PMID 27225119)
- Tmcc1: single-cell sequencing (PMID 27225119)
- Tmtc2: single-cell sequencing (PMID 27225119)
- Tnip3: single-cell sequencing (PMID 27225119)
- Tnk2: single-cell sequencing (PMID 27225119)
- Tns2: reported as Tenc1; single-cell sequencing (PMID 27225119)
- Tox: single-cell sequencing (PMID 27225119)
- Tox3: reported as Tnrc9; single-cell sequencing (PMID 27225119)
- Tpk1: single-cell sequencing (PMID 27225119)
- Traf1: single-cell sequencing (PMID 27225119)
- Trib2: single-cell sequencing (PMID 27225119)
- Trib3: single-cell sequencing (PMID 27225119)
- Trim14: single-cell sequencing (PMID 27225119)
- Trim16: single-cell sequencing (PMID 27225119)
- Trim23: single-cell sequencing (PMID 27225119)
- Trim47: single-cell sequencing (PMID 27225119)
- Trim6: single-cell sequencing (PMID 27225119)
- Trpc6: single-cell sequencing (PMID 27225119)
- Tsc22d3 (TSC22 domain family, member 3): reported as Dsip1; single-cell sequencing (PMID 27225119)
- Tslp: single-cell sequencing (PMID 27225119)
- Ttc19: single-cell sequencing (PMID 27225119)
- Ttc3: single-cell sequencing (PMID 27225119)
- Ttc8: single-cell sequencing (PMID 27225119)
- Ttpa: single-cell sequencing (PMID 27225119)
- Txnrd3: single-cell sequencing (PMID 27225119)
- Unc45b: reported as Cmya4; single-cell sequencing (PMID 27225119)
- Upp1: single-cell sequencing (PMID 27225119)
- Uri1: reported as C80913; single-cell sequencing (PMID 27225119)
- Usp27x (ubiquitin specific peptidase 27, X chromosome): single-cell sequencing (PMID 27225119)
- Usp53: single-cell sequencing (PMID 27225119)
- Usp54: single-cell sequencing (PMID 27225119)
- Vasn: reported as Slitl2; single-cell sequencing (PMID 27225119)
- Vat1: single-cell sequencing (PMID 27225119)
- Vdr: single-cell sequencing (PMID 27225119)
- Vegfc: single-cell sequencing (PMID 27225119)
- Vipr2: single-cell sequencing (PMID 27225119)
- Vldlr: single-cell sequencing (PMID 27225119)
- Vmn2r29: single-cell sequencing (PMID 27225119)
- Vnn1: single-cell sequencing (PMID 27225119)
- Vsig2: single-cell sequencing (PMID 27225119)
- Vwf: experiment (PMID 32470390); review (PMID 30728144); single-cell sequencing (PMID 27225119)
- Wdr13 (WD repeat domain 13): single-cell sequencing (PMID 27225119)
- Wdr19: single-cell sequencing (PMID 27225119)
- Wfdc2: single-cell sequencing (PMID 27225119)
- Wnk4: single-cell sequencing (PMID 27225119)
- Wwc2: reported as D8Ertd594e; single-cell sequencing (PMID 27225119)
- Wwtr1: single-cell sequencing (PMID 27225119)
- Xkr6 (XK related 6): single-cell sequencing (PMID 27225119)
- Yes1: single-cell sequencing (PMID 27225119)
- Ypel2: single-cell sequencing (PMID 27225119)
- Zbtb21: reported as Zfp295; single-cell sequencing (PMID 27225119)
- Zbtb4: single-cell sequencing (PMID 27225119)
- Zc3h12c: reported as C230027N18Rik; single-cell sequencing (PMID 27225119)
- Zcchc12: single-cell sequencing (PMID 27225119)
- Zdhhc1: single-cell sequencing (PMID 27225119)
- Zfand5: single-cell sequencing (PMID 27225119)
- Zfp111: single-cell sequencing (PMID 27225119)
- Zfp114: single-cell sequencing (PMID 27225119)
- Zfp12: single-cell sequencing (PMID 27225119)
- Zfp146: single-cell sequencing (PMID 27225119)
- Zfp157: single-cell sequencing (PMID 27225119)
- Zfp184: single-cell sequencing (PMID 27225119)
- Zfp2: single-cell sequencing (PMID 27225119)
- Zfp229: single-cell sequencing (PMID 27225119)
- Zfp286: single-cell sequencing (PMID 27225119)
- Zfp30: single-cell sequencing (PMID 27225119)
- Zfp354a: single-cell sequencing (PMID 27225119)
- Zfp37: single-cell sequencing (PMID 27225119)
- Zfp40: single-cell sequencing (PMID 27225119)
- Zfp455 (zinc finger protein 455): single-cell sequencing (PMID 27225119)
- Zfp467 (zinc finger protein 467): single-cell sequencing (PMID 27225119)
- Zfp521: single-cell sequencing (PMID 27225119)
- Zfp532: single-cell sequencing (PMID 27225119)
- Zfp612: single-cell sequencing (PMID 27225119)
- Zfp618: single-cell sequencing (PMID 27225119)
- Zfp64: single-cell sequencing (PMID 27225119)
- Zfp660 (zinc finger protein 660): single-cell sequencing (PMID 27225119)
- Zfp788: single-cell sequencing (PMID 27225119)
- Zfp799: single-cell sequencing (PMID 27225119)
- Zfp820: single-cell sequencing (PMID 27225119)
- Zfp831: single-cell sequencing (PMID 27225119)
- Zfp867: single-cell sequencing (PMID 27225119)
- Zfp874a: single-cell sequencing (PMID 27225119)
- Zfp945: single-cell sequencing (PMID 27225119)
- Zfp950: single-cell sequencing (PMID 27225119)
- Zfp976: single-cell sequencing (PMID 27225119)
- Zfr2: single-cell sequencing (PMID 27225119)
- Zfta: reported as 2700081O15Rik; single-cell sequencing (PMID 27225119)
- Zkscan1: single-cell sequencing (PMID 27225119)
- Znfx1: single-cell sequencing (PMID 27225119)
- Zxdb: single-cell sequencing (PMID 27225119)

Cell Ontology: CL:0000037
Papers: Endomucin, a CD34-like sialomucin, marks hematopoietic stem cells throughout development. The Journal of experimental medicine 2005 (PMID 16314436) | Single-cell RNA sequencing reveals molecular and functional platelet bias of aged haematopoietic stem cells. Nature communications 2016 (PMID 27009448) | Tracing haematopoietic stem cell formation at single-cell resolution. Nature 2016 (PMID 27225119) | A single-cell resolution map of mouse hematopoietic stem and progenitor cell differentiation. Blood 2016 (PMID 27365425) | Dissecting Immune Circuits by Linking CRISPR-Pooled Screens with Single-Cell RNA-Seq. Cell 2016 (PMID 27984734) | Vitamin A-Retinoic Acid Signaling Regulates Hematopoietic Stem Cell Dormancy. Cell 2017 (PMID 28479188) | Reconstructing blood stem cell regulatory network models from single-cell molecular profiles. Proceedings of the National Academy of Sciences of the United States of America 2017 (PMID 28584094) | Single-cell analyses identify bioengineered niches for enhanced maintenance of hematopoietic stem cells. Nature communications 2017 (PMID 28790449)
